Organism: Homo sapiens
Source: Harmonizome dataset GO Biological Process Annotations 2025
Set type: biological process
Association: gene-biological process associations from curated gene annotations
Measurement: association by literature curation

Genes (19):
TFB1M, TRMT112, RPUSD4, MRM2, NHP2, METTL5, MRM1, FBL, DKC1, ZCCHC4, NAT10, DIMT1, FBLL1, FTSJ3, TFB2M, NOP10, NSUN4, NSUN3, TSR3

Gene set: rRNA modification
The covalent alteration of one or more nucleotides within an rRNA molecule to produce an rRNA molecule with a sequence that differs from that coded genetically. (Gene Ontology, GO_0000154)
Link: http://amigo.geneontology.org/amigo/term/GO:0000154
